Tulipa gesneriana: curated Gene Ontology annotations
Source: UniProt-GOA
Evidence codes: EXP inferred from experiment

plastid (cellular component, GO:0009536)
- TCEB1 (Tuliposide B-converting enzyme 1, amyloplastic): located in, EXP PMID:25997073
